PMC4590705-13062 2015 86 MOESM1 ESM.xlsx-Gene A - ATM-Unnamed 20 ATM
Homo sapiens, Enrichr library Rummagene kinases

Study: PMC4590705
Set type: gene sets mined from supplementary tables of open-access papers
Resource: https://rummagene.com/

Genes (13):
ADRA1A, CLVS2, EVX1, F5, GDF7, GRIN3A, NPBWR1, OR51T1, PDLIM5, PLA1A, SH3RF1, SLC45A3, SP8
